Organism: Homo sapiens
Source: miEAA, NPInter mature

microRNAs (59):
hsa-miR-200c-3p hsa-miR-96-5p hsa-miR-3189-3p hsa-miR-216a-3p hsa-miR-200b-3p hsa-miR-497-3p hsa-miR-205-3p hsa-miR-152-3p hsa-miR-876-5p hsa-miR-429 hsa-miR-221-3p hsa-miR-154-3p hsa-miR-4310 hsa-miR-195-3p hsa-miR-424-3p hsa-miR-1183 hsa-miR-148a-3p hsa-miR-136-3p hsa-miR-7-2-3p hsa-miR-4326 hsa-miR-335-3p hsa-miR-509-3-5p hsa-miR-665 hsa-miR-532-3p hsa-miR-3167
hsa-miR-23b-3p hsa-miR-3200-3p hsa-miR-586 hsa-miR-1179 hsa-miR-224-3p hsa-miR-148b-3p hsa-miR-23c hsa-miR-150-3p hsa-miR-182-3p hsa-miR-31-5p hsa-miR-1271-3p hsa-miR-140-3p hsa-miR-330-3p hsa-miR-188-3p hsa-miR-15b-3p hsa-miR-16-1-3p hsa-miR-3137 hsa-miR-545-3p hsa-miR-23a-3p hsa-miR-138-2-3p hsa-miR-362-3p hsa-miR-664a-3p hsa-miR-503-3p hsa-miR-556-3p hsa-miR-6838-5p
hsa-miR-15a-3p hsa-miR-130a-3p hsa-miR-500b-5p hsa-miR-3064-3p hsa-miR-509-3p hsa-miR-892b hsa-miR-212-5p hsa-miR-487a-3p hsa-miR-9-5p

microRNA set: VTI1B
